regulation of cell-cell adhesion involved in gastrulation
Danio rerio, Gene Ontology annotations

Any process that modulates the frequency, rate, or extent of attachment of a cell to another cell affecting gastrulation.

Identifier: GO:0070587
Parent terms: is a regulation of cell-cell adhesion
Regulates: regulates cell-cell adhesion involved in gastrulation
Aspect: biological process
Evidence codes: IGI genetic interaction

Genes annotated directly (1):
- zeb1a (zinc finger E-box binding homeobox 1a): acts upstream of or within, IGI with ZFIN:ZDB-MRPHLNO-130801-1, ZFIN:ZDB-MRPHLNO-130801-2 PMID:23667256
